Arhgef12
Mus musculus, miEAA, miRTarBase mature

microRNAs (2):
- mmu-miR-190a-5p
- mmu-miR-541-5p
